Organism: Caenorhabditis elegans
Source: WormBase anatomy annotations
Further genes annotated only to more specific terms: 554

Genes expressed here (4):
- chs-2 (Chitin synthase chs-2;chitin synthase): WBPaper00004881
- kpc-1 (Furin-like protease kpc-1): WBPaper00044031
- pezo-1 (Piezo-type mechanosensitive ion channel component 1): WBPaper00062438
- slc-9B.1 (Cation/H+ exchanger transmembrane domain-containing protein): uncertain, WBPaper00005281

Structure: g2
pharyngeal gland cell.
Identifier: WBbt:0003710
Parent terms: is a pharyngeal gland cell; part of terminal bulb
Child terms with annotated genes: g2R (321); g2L (554)
